Organism: Mus musculus
Source: PathWhiz, Enrichment Map gene sets
Note: members projected from human orthologs

Genes (4):
Tyrp1, Sod2, Sod3, Cat

Pathway: Degradation of Superoxides
Identifier: PW000020
